Organism: Canis lupus familiaris
Source: Gene Ontology annotations
Aspect: biological process
Evidence codes: IBA biological aspect of ancestor; IEA electronic annotation; ISS sequence or structural similarity

Genes annotated directly (3):
- NRBF2 (nuclear receptor binding factor 2): involved in, IEA; IBA
- RAB1A (RAB1A, member RAS oncogene family): involved in, IEA; ISS
- EVA1A (eva-1 homolog A, regulator of programmed cell death): involved in, IBA

Genes annotated directly: involved in, IEA (50):
AMBRA1, ATG101, ATG12, ATG13, ATG14, ATG2A, ATG2B, ATG3, ATG4A, ATG4B, ATG4D, ATG5, ATG7, ATG9A, ATG9B, ATP13A2, BCAS3, BECN1, BECN2, C19orf12, C9orf72, CHMP1A, CHMP2A, CHMP2B, CHMP3,
CHMP4A, CHMP4C, CHMP7, GBA1, MAP1LC3C, PRKN, QTRT1, RAB24, RB1CC1, SCARB2, SYT11, TBC1D5, TECPR1, TGFBRAP1, ULK1, ULK2, ULK3, UVRAG, VCP, VMP1, VPS11, VPS13A, VPS39, VPS51, WIPI1

Further genes annotated to more specific terms (124):
ATP2A2, TP53INP2, STBD1, TMEM41B, RAB33A, SNX30, OPTN, PLAA, RAB23, FUNDC1, WDR45B, CLEC16A, IFGGC1, RAB19, TRIM32, ATG16L2, UBQLN1, PJVK, PIK3R4, RAB39A, GABARAP, NIPSNAP1, A0A8I3NK50, SNAP29, YOD1,
PACS2, RAB7A, IRGQ, SPART, TMEM74, WIPI2, VPS33A, VPS41, LOC100684769, A0A8I3NKE3, NSFL1C, ATP6V0A2, RUBCNL, ILRUN, RIMOC1, TEX264, WDFY3, TCIRG1, SQSTM1, UBXN2B, AP4M1, RETREG2, PEX2, A0A8I3N7J8, TP53INP1,
SNX14, ELAPOR1, UBAC2, RUFY4, IFGGB2, VPS25, DNAJC16, DDRGK1, STAM2, CALCOCO2, UFM1, LIX1L, NIPSNAP2, RETREG3, LIX1, LRBA, STX17, LGALS8, WDR81, FBXL4, ATG4C, ATP6V0A4, ATG10, EI24, EIF2S1,
ATM, LOC481472, A0A8I3P6Z7, PINK1, UBA5, LOC119865231, STAM, A0A8I3PMH8, VTI1B, RAB2A, PIP4K2A, VPS13C, SPATA18, PIP4K2B, HDAC6, AUP1, CLN3, OGT, YKT6, ARL8B, PIK3C3, VTI1A, GAA, VPS37B, VPS37C,
SNX7, PDZD8, LOC481650, LOC119866770, EMC6, EPG5, ACBD5, AFG2B, VPS4A, CISD2, FBXO7, A0A8I3N0G2, CLU, LAMP2, RAB33B, HDAC10, NBR1, VPS16, SMURF1, ATG16L1, FIS1, UFC1, STX12, BNIP3

GO term: autophagy
The cellular catabolic process in which cells digest cellular materials, such as organelles and other macromolecular constituents, or non-self materials such as intracellular pathogens. Autophagy serves to provide essential nutrients under conditions of cellular stress; or can remodel intracellular structures during cell differentiation.
Identifier: GO:0006914
Parent terms: is a catabolic process; is a process utilizing autophagic mechanism
Child terms with annotated genes: autophagy of mitochondrion (53); macroautophagy (155); microautophagy (19); autophagy of peroxisome (12); chaperone-mediated autophagy (2); protein targeting to vacuole involved in autophagy (4)
